Lethal skeletal dysplasia
Homo sapiens, DisGeNET, all sources

UMLS: C4021626
Class: Anatomical Abnormality

Score 0.1 to 0.3 (11):
TRIP11 COL2A1 B4GALT7 SLC26A2 LBR PTH1R DYNC2I1 WDR35 IFT80 DYNC2H1 DYNC2I2

Score below 0.1, mostly text-mined (6):
- FGFR3 (fibroblast growth factor receptor 3)
- ACVR1 (activin A receptor type 1)
- CEP43 (centrosomal protein 43)
- CHTOP (chromatin target of PRMT1)
- ALG9 (ALG9 alpha-1,2-mannosyltransferase)
- NEK9 (NIMA related kinase 9)
